regulation of siRNA-independent facultative heterochromatin formation
Candida albicans SC5314, Gene Ontology annotations

Any process that modulates the frequency, rate or extent of siRNA-independent facultative heterochromatin assembly.

Identifier: GO:1902801
Synonyms: regulation of heterochromatin island assembly; regulation of heterochromatin island formation; regulation of siRNA-independent facultative heterochromatin assembly
Parent terms: is a regulation of heterochromatin formation
Regulates: regulates siRNA-independent facultative heterochromatin formation
Aspect: biological process
Evidence codes: IEA electronic annotation

Genes annotated directly (1):
- SSU72 (RNA polymerase II subunit A C-terminal domain phosphatase): acts upstream of or within, IEA
